developmental delay, dysmorphic facies, and brain anomalies
Homo sapiens, GenCC gene-disease validity submissions

Identifier: MONDO:0957810

Genes (1):
- U2AF2 (U2 small nuclear RNA auxiliary factor 2): strong (autosomal dominant, Ambry Genetics); strong (autosomal dominant, PanelApp Australia) PMID:34112922 PMID:36747105; strong (autosomal dominant, G2P) PMID:33057194 PMID:33644862
